Organism: Homo sapiens
Source: Enrichr library Rummagene transcription factors
Set type: gene sets mined from supplementary tables of open-access papers
Resource: https://rummagene.com/

Genes (599):
OSGIN2 PNPLA8 PLAC8 NCOR1 PGBD5 CAMKK1 SCUBE1 JAM2 CCRL2 BTG2 ZC3H12C SNAI3 ZNF503 TNFRSF10C ADCY9 IL13 DGKZ DUSP2 VAV2 WAS GFPT2 B4GALT5 PTGFRN HPN NOL4L
TNF PTP4A1 TRAF3IP2 BTG3 MERTK PPP1R3B WDR46 ZC3H12A BAALC CLDN14 COL17A1 SELENOK NFKB2 F2RL1 RNASE1 JUN ZNF865 LRP1 NDUFV2 DNAJB9 CDC42EP2 STK26 FCGRT SNX9 RHPN2
NBN TXN CCL4L2 STAT4 SOCS3 INPPL1 CCR7 IL2RA BMERB1 CXCL3 HEATR3 ARL8B FCGR3B C1QTNF1 OSM KLF16 IVNS1ABP BACH1 IL20 HSPA13 ECE1 ARL5B RCSD1 SLAMF9 RAPGEF2
CKB NYNRIN INMT IL12RB2 SLC25A5 CCL4 MFSD2A GPR176 SDS PLIN5 CD209 SERPINB8 DCUN1D3 PPP1R15A NAA10 AMPD3 CYSLTR2 CD44 CALM2 FH WASF1 CD36 SOD2 SERPINB1 ID2
CLMP RIDA ZFP36L1 TESK2 NFKB1 EHD1 TSPAN15 MET SAMSN1 PTGS2 PLBD1 PANX1 VSIG4 CLEC9A SLC37A2 TMEM217B AMIGO3 SFT2D3 PTPN1 MN1 TNFRSF10A MPZL1 IER3 AQP9 CEBPE
KATNAL2 RBM17 CFAP46 DOK2 CAMK1 ETV3 ANP32B UBTD2 LIMK2 HNRNPCL4 LYN LTK S100A16 RNF144B BASP1 LPCAT1 ETFB GGA2 AIF1 MBD3 WIPF1 RHCG HCAR2 TNFRSF11B ERBIN
KDM5B NCKAP1L BCL2A1 SIPA1L2 IL13RA1 NWD2 TFEB AVP PDE4DIP CCL3 NFKBIZ SFXN3 MAZ SYT6 KMO RFTN1 RNF19B TTYH3 INSIG1 VSIR BTK TNFAIP8 FAM228B CYP3A5 WNT5B
BCL2L2 CES1 GPR132 PTEN DYRK3 IL1A KYNU HS3ST3B1 SNPH CD300LB NINJ1 PIK3R2 FCGR3A GJB2 MTF1 ABI3BP ITGB8 PPP2R5E TANK GAS7 EVI2A DNAAF1 CDC42EP3 KDM7A UBLCP1
CSF3 SLFN5 CDKN2A PACS1 RCBTB2 GABPB1 HAS1 PLAT SELENOS DHRS9 N4BP1 ZYX HNRNPCL2 GLUL KCNJ2 ENG ZDHHC7 THAP2 EPB41L3 PECAM1 SLCO4A1 RAP1B PPP1R9B PELI1 STX11
ABTB2 LSP1 NEDD4L DDAH2 NISCH CSF2 NIBAN1 ZNF267 SGPL1 GPR137B AFDN PGM3 PNPLA6 ORAI2 EBI3 RAB12 FOXP1 HMGB1 ICAM1 CCL4L1 ATP6V1G2 SNN PIM2 CSRNP1 GNG2
DNAAF11 LYRM4 ADORA2A AGPAT4 C5AR2 TNIK TXNIP HIF1A FMNL3 KLHL21 CD1D SMS S100Z FBLN5 LTA4H COTL1 FNDC4 C1QA UBE2E1 SLC39A8 IFI30 PSME3IP1 CD83 KIAA0930 SCPEP1
STT3A PHF19 PFKFB3 SLC2A6 TRIM36 MUC4 MAFB SERPINA1 TRIM8 IL12B AIFM3 APEH GPAT4 ARHGAP17 SLC7A7 PARVG CDH5 LAPTM5 LAMP3 KITLG SCN1B ACOD1 CCL19 CLDN7 C2CD4A
GAA ANKLE2 ATP5F1A LSS ALDH1A2 NRAS TBX6 SLC30A4 EEPD1 HSD17B12 PEAR1 IL19 CD207 USF1 SLC43A3 SLC25A37 RYBP NHSL2 PI4K2A HS3ST3A1 C5AR1 UXS1 AGRN TWF2 CTNND2
USP12 RAB21 MNDA DBP RBP7 CXCL1 UPB1 TNFRSF10B TCF7L2 SLC29A4 PRPH2 MSMP TRIP10 ANO8 CCL1 INHBA G0S2 GATA2 CCL3L3 SLAMF1 MAS1 MMP14 LRRC75A GCNT4 MACROH2A1
PKIG PLEK UBB ST3GAL1 GCH1 MAN1C1 ACSL1 IL36G PCID2 RAP1BL IRAK3 BET1 ANO6 NAB1 B4GALT1 UBASH3A MAPK14 GRAMD1A HCAR3 ATP13A3 ETS2 IL6 ADAMDEC1 PPT1 DQX1
MAP2K3 SRC ATG7 SDHAF4 CAMK1G TYK2 PNRC1 TNFAIP6 ANG NPC2 TGFBI IL17RC HIVEP2 PDE4B ADD3 TBC1D30 NAMPT IL1B SAMTOR FNIP2 FLT1 TIPRL TNFRSF10D DENND5A LAMB3
EZH2 MCOLN2 C1QC PTMA ATP5MC2 SEC22B SAV1 TNFRSF1B MARCKS PMAIP1 GJA3 EVI2B HNRNPC NFE2L2 DUSP16 ETV3L DLL1 EBF4 AK4P3 PYHIN1 EHF KCNA3 HMCN1 STON2 MAP4K4
COL22A1 MKNK1 GPR84 RNASE6 PPP3CC ZBTB12 RIN2 MACROD1 CCL18 AZIN1 PDK4 ACADVL RDH5 DNAJB6 IL7R FOS IL24 CLIC4 PIK3R1 FLNB SOX8 CLEC6A MSR1 ANXA1 EIF1B
SFR1 ADAMTS14 VCAN MAP1LC3A ARFGAP3 SLAMF7 C2CD4B TMEM170B ADA ELOVL7 MRPL52 CES4A NLRP3 SMO SSTR3 NIPAL4 RNF103-CHMP3 YIPF4 IQGAP2 MMP10 TSLP BIRC3 PDGFB TNIP3 NDUFB1
SERPINB9 TNIP1 ANKS1B ZNF358 TP53BP2 CCDC34 GLIS3 TMEM217 MSANTD3 DECR1 ZHX2 NR3C1 TBC1D9 RAB11FIP4 CES1P1 AK4 IL23A FOXF1 TRAF1 MT1X PSEN1 WTAP FRMD7 INSM1 TOGARAM2
FUCA1 CD52 MAP3K4 ARL4D CCL20 NXT2 TNFAIP3 SLC26A9 ATP2B1 CD48 STAB1 PIERCE2 GCKR TNNI2 LAMC2 SYNPO2 DUSP8 ZBTB10 TSPO CTSD PPP1R11 VWF ELL2 PCOLCE2 SLC49A3
NCOR2 FGL2 FGF2 F3 METRN CFLAR LRP3 CHMP3 XBP1 SERPINB7 IRAK2 ARSA AP2A1 SLC18A2 PLCB4 CLEC10A FSCN1 ATP8B3 DDIT4 CALHM2 PSTPIP2 MRPS18A RHOQ IER5 RNF145
IL10 ZBTB7B CCSER2 CXCL2 FAAP24 ZSWIM4 DNAJC3 SGPP2 CEBPA RIPK2 FICD L2HGDH RAP2C ARHGAP21 SEC61A1 DUSP1 PLAUR CD47 LMNA UNC119 B3GALNT1 TNNT1 GSDME PLK3 CCL3L1
HNRNPCL1 HEXB ABCA9 ISG20 DRAM1 SUSD6 USP3 CAV1 GRK2 ST18 FABP4 MT2A SLC11A2 S100A6 ENPP4 HMOX1 RHPN2P1 LPAR6 TREM2 EBF1 NFKBIA ACER3 CCM2L CFB

Gene set: PMC6433273-pone.0214296.s009.xlsx-Table C-S3 Table Differentially Expressed mRNAs In Human Primary Monocytes After 6 Hours Of LPS Stimulation IRF6
Study: PMC6433273
